Relations of Homo sapiens HERPUD2 in curated interaction databases, through Pathway Commons

HERPUD2 interacts with AICDA (BioGRID) [PMID 23277564]; ALG10 (IntAct/BioGRID) [PMID 32296183]; CYB561A3 (IntAct/BioGRID) [PMID 32296183]; EFNA5 (IntAct/BioGRID) [PMID 32296183]; ELAVL1 (BioGRID) [PMID 19322201]; GATAD1 (IntAct/BioGRID) [PMID 26496610]; H3-4 (BioGRID) [PMID 20943666]; H4C1 (BioGRID) [PMID 20943666]; H4C11 (BioGRID) [PMID 20943666]; H4C12 (BioGRID) [PMID 20943666]; H4C13 (BioGRID) [PMID 20943666]; H4C14 (BioGRID) [PMID 20943666]; H4C15 (BioGRID) [PMID 20943666]; H4C16 (BioGRID) [PMID 20943666]; H4C2 (BioGRID) [PMID 20943666]; H4C3 (BioGRID) [PMID 20943666]; H4C4 (BioGRID) [PMID 20943666]; H4C5 (BioGRID) [PMID 20943666]; H4C6 (BioGRID) [PMID 20943666]; H4C8 (BioGRID) [PMID 20943666]; H4C9 (BioGRID) [PMID 20943666]; IER3IP1 (IntAct/BioGRID) [PMID 32296183]; MS4A13 (IntAct/BioGRID) [PMID 32296183]; NAF1 (IntAct/BioGRID) [PMID 32296183]; NEDD1 (IntAct/BioGRID) [PMID 26496610].
HERPUD2 interacts with POLR1C (BioGRID) [PMID 35271311]; RBM11 (IntAct) [PMID 35914814]; RNASEH2B (IntAct/BioGRID) [PMID 26496610]; SLC35A4 (IntAct/BioGRID) [PMID 32296183]; SLC39A9 (IntAct/BioGRID) [PMID 32296183]; SLC7A1 (IntAct/BioGRID) [PMID 32296183]; SPTSSA (IntAct/BioGRID) [PMID 32296183]; SYVN1 (BioGRID) [PMID 32614325]; TAS2R10 (IntAct/BioGRID) [PMID 32296183]; TMBIM6 (IntAct/BioGRID) [PMID 32296183]; TMEM144 (IntAct/BioGRID) [PMID 32296183]; TMEM31 (BioGRID) [PMID 32296183]; TMEM60 (IntAct/BioGRID) [PMID 32296183]; UBE2B (IntAct/BioGRID) [PMID 32296183].